ZNF616 (zinc finger protein 616)
Homo sapiens, ChEA3 tissue library, ovary

Content: genes co-expressed with the factor in samples of this tissue

Co-expressed genes (300):
ZNF28, ZNF701, ZNF268, MGA, ATE1, ZNF813, BTBD8, RP3-407E4.3, LINC02210, RP11-289A15.1, CCDC186, MAP3K2, ZNF528, CTD-2245F17.3, ZNF468, SMIM31, ZNF808, ZNF365, OR6U2P, CTD-2547L16.3, AC006987.4, CHD9, USP9YP3, ZMYM6, ANKRD18EP,
MTCO3P43, RP11-274B18.3, ZNF678, UBE2L2, SPICE1, TEX35, SMAD2, ZNF549, MTND5P9, ZNF160, ARMH4, RP11-752P2.1, TOGARAM1, ZNF266, MTCYBP29, AC093166.3, CC2D2A, POLR3DP1, HINT2P1, C9orf153, ZNF611, FAM231A, TRIM26BP, OR2G2, RP11-397P13.6,
TRBV7-6, RP11-228G3.1, CYP2A7P1, ZNF440, NAT16, FAM231C, VPS50, ZNF845, ZNF66, PXMP4, MTND5P13, OR56B3P, DEFA5, PCDHGB7, RPL12P3, RP11-459D20.1, ASCL4, TBC1D3P4, VN1R38P, ACTR3BP3, RP11-505K9.3, RP11-507K13.4, RNF2P1, HNRNPA1P45, BMPR1A,
SLC25A18P1, MRPL50P1, RBPJP6, AC006116.20, ATP5F1AP8, OR7A19P, CTD-2146O16.1, RP11-180P8.4, RP11-701I24.1, OR7E13P, AHSP, KIAA0825, GBP6, CCDC169-SOHLH2, RICTOR, CDC42P1, ZNF615, ZNF100, MPPED2, ZNF252P, ABRAXAS1, AC019185.2, APELA, OR52E4, RP11-39E3.5,
AC074367.1, RP11-341D18.6, LOC102723475, RP11-313H3.1, USP41P, RP11-157K17.5, ZNF649, ZNF836, AGO3, ZNF397, SHROOM4, ARHGAP12, C2orf92, CARF, RP11-109M19.4, C3orf49, RP11-478C6.2, UPF3AP1, DTHD1, RPL32P33, RP11-25H11.1, MTND6P32, RP11-588L15.1, AC133965.1, AJ239321.3,
RAC1P5, RP11-525E9.1, HIGD1AP9, RP11-108M12.2, PUS7L, TMEM106B, CDC42BPG, ALG1L12P, SLC30A4, LMO7DN, RP11-707O23.5, PROX2, STAG2, TRBV24-1, RP11-344E13.1, PIGX, MTND3P12, ZYG11B, GCNT7, TRBV5-7, RP11-81A1.8, ELF2, ZNF525, FNIP1, TRAPPC2P2,
MAGEA7P, SCAI, ADIG, NDUFA5P12, KCNE1, CTC-512J12.7, RP11-1H15.1, CIRSR, ZNF382, ATP1B1P1, AC073869.2, ZNF816, TRBV15, NEK4, FAM197Y7, RP11-260A9.1, RP11-810F22.1, RPL7P39, ZNF493, PIBF1, AL365202.1, TAS2R46, TAOK1, FLVCR1, SSTR2,
TRAV24, CYB5R5, BCL2L14, KLHL28, BRWD1, ZFPM2, SRGAP2B, GAS2L2, ZNF441, NCKAP1, FHIP2A, LYPLA2P3, ACTR3C, DMBT1L1, ZNF541, RASA2, ZNF677, SRMP2, MYBPC2, LAIR2, ABCG4, AC003002.4, PITPNM3, ZNF546, ZNF543,
PHC3, CHM, WASH4P, ZNF833P, ZNF667, ATM, IGFL3, IGHVII-20-3, RHEBP1, PIN4P1, FAM218A, PDCD5P1, H3P26, RP11-9J18.1, ZNF454, ZMYND11, LSAMP, RP3-511B24.5, RAP1GAP, AC007238.1, RP11-712B9.6, RNF217, TRBV16, SNX18P10, HEBP2,
RP11-468O2.1, ZNF506, HERC4, RP11-259P15.4, HMGN2P17, SENP7, RP11-288H12.3, ZBTB37, SUPT16HP1, PEX1, CFAP97, CPEB4, STK33, KB-1572G7.4, FAM135A, FOXE3, BBIP1, SP3, KLHL27, PSEN1, TCP11L2, ZNF564, OR5BK1P, FGD4, TMEM67,
ZNF43, KRTAP9-6, RP11-438E8.2, ATP5F1AP4, PPM1AP1, PGBD2, THADA, SBF2, MTND4P5, ACOT11, CCDC122, CASP8, RP11-126O22.10, L2HGDH, FBXO39, RP11-758M4.3, DMAC2L, CFAP69, TAF1, ZNF606, ADAM20P1, HMGXB4, OR11A1, RESF1, TMEM68,
ZNF480, CDC42SE1, DOCK7, PLEKHH2, TRAPPC11, KRT8P50, UHMK1, ZNF542P, ZNF681, ZFP82, SPTLC1, RP11-75A9.3, VCPIP1, SEC22C, PPP1R12B, ZFX, CTD-2649C14.1, ZNF780B, ZNF419, ZNF529, THUMPD1, CAPNS2, TIGD7, DPY19L4, RBMS3
